# Rv1828/SigH iModulon

Organism: Mycobacterium tuberculosis H37Rv
Source: iModulonDB, dataset modulome
Method: independent component analysis of an RNA expression compendium
Expression variance explained: 1.13%

Member genes:
- Rv0111: acyltransferase [Amino acid transport and metabolism]
- fbpC (Rv0129c): diacylglycerol acyltransferase/mycolyltransferase Ag85C [Function unknown]
- lpqJ (Rv0344c): lipoprotein LpqJ
- Rv0430: hypothetical protein [Function unknown]
- Rv0519c: membrane protein [Function unknown]
- mazF2 (Rv0659c): toxin MazF2 [Signal transduction mechanisms]
- mazE2 (Rv0660c): antitoxin MazE2
- Rv0883c: hypothetical protein [Function unknown]
- Rv0888: hypothetical protein [Function unknown]
- Rv0996: transmembrane protein
- Rv0997a: hypothetical protein
- Rv0997: hypothetical protein
- Rv1157c: hypothetical protein
- Rv1158c: hypothetical protein
- Rv1220c: methyltransferase [Function unknown]
- Rv1251c: hypothetical protein [Replication, recombination and repair]
- lprE (Rv1252c): lipoprotein LprE [Function unknown]
- Rv1435c: hypothetical protein
- Rv1632c: hypothetical protein [Function unknown]
- Rv1697: hypothetical protein [Function unknown]
- mctB (Rv1698): copper transporter MctB [Function unknown]
- pyrG (Rv1699): CTP synthase [Nucleotide transport and metabolism]
- Rv2033c: hypothetical protein [Function unknown]
- Rv2049c: hypothetical protein
- Rv2074: pyridoxamine 5'-phosphate oxidase [Function unknown]
- Rv2147c: cell division protein SepF [Cell cycle control, cell division, chromosome partitioning]
- Rv2148c: hypothetical protein [Function unknown]
- yfiH (Rv2149c): laccase domain-containing protein [Function unknown]
- ftsZ (Rv2150c): cell division protein FtsZ [Cell cycle control, cell division, chromosome partitioning]
- ftsW (Rv2154c): lipid II flippase FtsW [Cell cycle control, cell division, chromosome partitioning]
- pbpB (Rv2163c): penicillin-binding membrane protein PbpB [Cell wall/membrane/envelope biogenesis]
- Rv2164c: hypothetical protein [Cell cycle control, cell division, chromosome partitioning]
- Rv2165c: rRNA small subunit methyltransferase H [Translation, ribosomal structure and biogenesis]
- Rv2166c: transcriptional regulator MraZ [Transcription]
- Rv2256a: hypothetical protein
- Rv2267c: hypothetical protein [Function unknown]
- plcC (Rv2349c): phospholipase C [Cell wall/membrane/envelope biogenesis]
- plcB (Rv2350c): membrane-associated phospholipase B [Cell wall/membrane/envelope biogenesis]
- plcA (Rv2351c): membrane-associated phospholipase A [Cell wall/membrane/envelope biogenesis]
- ruvB (Rv2592c): Holliday junction ATP-dependent DNA helicase RuvB [Replication, recombination and repair]
- ruvA (Rv2593c): Holliday junction ATP-dependent DNA helicase RuvA [Replication, recombination and repair]
- ruvC (Rv2594c): crossover junction endodeoxyribonuclease RuvC [Replication, recombination and repair]
- Rv2680: hypothetical protein [Function unknown]
- recA (Rv2737c): recombinase A [Replication, recombination and repair]
- ftsK (Rv2748c): DNA translocase FtsK [Cell cycle control, cell division, chromosome partitioning]
- Rv2864c: penicillin-binding lipoprotein [Cell wall/membrane/envelope biogenesis]
- xerC (Rv2894c): tyrosine recombinase XerC [Cell cycle control, cell division, chromosome partitioning]
- lppW (Rv2905): lipoprotein LppW [Defense mechanisms]
- Rv2927c: hypothetical protein
- Rv3005c: hypothetical protein [Function unknown]
- Rv3122: hypothetical protein
- Rv3209: hypothetical protein
- mtrB (Rv3245c): two component sensory histidine kinase MtrB [Signal transduction mechanisms]
- mtrA (Rv3246c): two component DNA-binding response regulator MtrA [Transcription]
- Rv3258c: hypothetical protein [Function unknown]
- Rv3267: hypothetical protein [Transcription]
- sapM (Rv3310): acid phosphatase [Cell wall/membrane/envelope biogenesis]
- dacB1 (Rv3330): penicillin-binding protein DacB [Cell wall/membrane/envelope biogenesis]
- Rv3387: transposase [Replication, recombination and repair]
- Rv3587c: membrane protein
- dnaQ (Rv3711c): DNA polymerase III subunit epsilon [Replication, recombination and repair]
- Rv3717: hypothetical protein [Cell wall/membrane/envelope biogenesis]
- Rv3811: hypothetical protein [Cell wall/membrane/envelope biogenesis]

Regulator: Rv1828 or sigH
Function: iModulon that maps to the union of the Rv1828 and Rv3223c regulons
Category: Redox
Overlap with the known regulon: precision 11%, recall 78%
